GO term: error-prone translesion synthesis
Species: Caenorhabditis elegans
Database: Gene Ontology annotations
Description: The conversion of DNA-damage induced single-stranded gaps into large molecular weight DNA after replication by using a specialized DNA polymerase or replication complex to insert a defined nucleotide across the lesion. This process does not remove the replication-blocking lesions and causes an increase in the endogenous mutation level. For example, in E. coli, a low fidelity DNA polymerase, pol V, copies lesions that block replication fork progress. This produces mutations specifically targeted to DNA template damage sites, but it can also produce mutations at undamaged sites.
Identifier: GO:0042276
Synonyms: mutagenic PRR
Parent terms: is a translesion synthesis
Aspect: biological process
Evidence codes: IBA biological aspect of ancestor; IEA electronic annotation; IGI genetic interaction; IMP mutant phenotype

Genes annotated directly (5):
- pole-2 (putative DNA polymerase epsilon subunit 2): involved in, IBA
- polh-1 (DNA polymerase eta): involved in, IMP PMID:16549501; IMP PMID:19111656; IGI with brc-1 PMID:22761594; IGI with xpa-1 PMID:22761594; 3 more
- polk-1 (DNA polymerase kappa): involved in, IGI with polh-1 (happens during embryo development ending in birth or egg hatching) PMID:22761594; IMP PMID:22761594; IBA
- rev-1 (DNA repair protein REV1): involved in, IEA; IBA
- rev-3 (DNA polymerase): involved in, IBA
